Transcription factor: ZNF229 (zinc finger protein 229)
Species: Homo sapiens
Database: ChEA3 tissue library, upper GI
Content: genes co-expressed with the factor in samples of this tissue

Co-expressed genes (300):
RPL31P1, Z83313.1, AC011742.5, USP9YP12, RPL17P3, RPL30P3, RP11-508N12.3, RP11-45P15.2, SNRPD2P1, RPS3AP23, AC005019.2, PPIAP13, RP11-466F5.9, SHOX2, LL0XNC01-116E7.5, DAOA, RP11-290L7.3, C18orf63, CTC-209L16.1, ZNF469, NT5C3AP1, RPL14P3, RP11-468H14.1, RP11-175P13.3, USP9YP30,
RPSAP10, RPS26P54, RP11-763B22.11, EEF1B2P4, MZB1, FUT2BP, CATSPER3, CTD-2666L21.2, FAM218A, TMPRSS15, RP11-1267H10.2, PCDHB15, RP11-6K23.1, RPL31P28, RP11-3K24.1, SLITRK3, AC005363.9, RPL7AP33, B3GALNT1P1, LRCH1, RP11-330L19.1, ZFP69B, TSPYL4, SPATA7, RP11-22C11.1,
RPL5P25, RP11-330L19.2, LRRC39, KRR1P1, EEF1A1P17, BGLAP, RPSAP74, FAM86LP, KAT8, TRIM60P14, GLP2R, ACTR3BP2, MTATP6P27, P4HA3, RP11-654E17.2, BRINP2, AC083899.1, APOOP5, NEK9, XTBD1, GNA14, HYDIN2, RGS20, RP11-481K9.4, C11orf16,
CTD-3193K9.1, SH2D1B, ABHD8, CFAP300, CTD-2235C13.1, SELENOV, DRC3, CCT4P2, DNAI1, CTAGE7P, GS1-184P14.2, AC026348.1, RSPH10B, HACL1, LYSMD4, TMEM174, PSENEN, LDLRAD1, RP11-597G23.1, ZNF787, ZBBX, ACBD6, RPL21P136, HSPE1P25, LRRC10B,
NPM1P52, EPB41L4B, RP11-299L17.1, CIB4, TMEM190, RP11-175P19.2, RP11-481N16.1, DNAH7, ZNF859P, RFX2, FTH1P1, AC002398.9, LRRIQ1, DAGLB, SPAG11B, DNAAF1, MPPED1, BEST4, KATNBL1P6, RPL21P111, AKAP9, APBA2, RP11-122G18.7, RP11-452K12.6, AC105052.1,
RP11-21M7.2, CNST, ADGB, HYDIN, NEK5, NFIL3, RGS22, EFHC1, SLC47A2, RP11-301G23.1, COL9A1, RP11-54D18.2, ZNF860, TMEM231, CFAP47, RHEBP2, DYNC2H1, RPSAP49, RP11-705C15.2, CTD-2272G21.2, CHEK1, CD164L2, PDCL3P4, LRRC71, NKD2,
RPS26P11, NDUFA3P3, CBX1P2, CCDC17, SELPLG, ARMC3, CES4A, SOCS5, CFAP91, SNAI1, SLC7A2, CCDC24, ZNF117, CTD-2290C23.2, SKAP1, TMEM248, RPL19P18, RP11-313E4.1, RPL23AP97, GNB3, RPSAP9, RP13-726E6.2, SNRPGP15, DNAH10, SYT16,
CFAP70, C8orf48, KIF27, CFAP44, LRTOMT, RPS3AP47, RPL37P2, SUFU, RPS6P25, AGR3, RWDD4, DRC12, ART3, CELF1, RP11-175B9.2, RP11-229A12.2, ODAD2, TRIL, CACNB1, SMARCAD1, AC069154.4, NME5, RP11-435I10.4, RPL26P35, RPS3AP34,
AP002381.2, RP11-5P22.1, DLEC1, PRSS30P, TEKT2, SLC16A6P1, MYO3A, CACNA1E, RPL29P14, IL1RAPL2, CIMIP1, POLD2, PTRH1, TMEM243, STX8, PMM1, JPH4, ANKRD66, ITPRID1, CES1, RP13-585F24.1, RP11-407P2.1, CAPS, MED31, KCNK10,
RPL10AP5, RP11-476B13.2, CLXN, RP11-340E6.1, AADAC, RP3-334F4.2, LCMT1, STYXL2, TMEM67, RP11-591L14.1, CLCN3, TTC23L, CFAP210, SOSTDC1, HS1BP3, SPATA6, PURG, ZNF473, CLEC18A, CDHR4, IRF2, RP1, RP11-64D22.1, MEF2B, DTHD1,
CIMAP1B, CLINT1, MACROD2, DCUN1D4, RGPD2, RP3-454G6.2, TMEM59, RP11-569D9.5, CCDC78, CDHR3, ASXL2, MAT1A, PMS2P2, MRE11, CTB-1048E9.7, RP11-10D7.5, RPL21P18, RNASEL, PPP1R9A, CLGN, ERICH3, DNAH9, RPS24P16, TUSC3, RD3,
C5orf34, USP21, RP11-631M6.2, C11orf96, ERCC3, CFAP100, TSPYL5, BBOF1, WBP4, RPL29P2, CFAP43, WTAPP1, H2BC20P, DIO1, ST13P10, WASF4P, RSPH9, PPP1R15A, KCNA1, CAPSL, DLEU1, RPS26P15, RPL17P1, LRRC55, FHL5
